increased trophectoderm apoptosis
Mus musculus, Mouse Genome Informatics, Mammalian Phenotype annotations of single-gene genotypes

increase in the number of trophectoderm cells undergoing programmed cell death

Identifier: MP:0012119
Parent terms: is a abnormal extraembryonic tissue physiology; is a increased apoptosis

Genes whose perturbation gives this phenotype (5):
- Usp17lc (ubiquitin specific peptidase 17-like C): Usp17lc<tm1Khb>/Usp17lc<tm1Khb> PMID:22984479
- Smarca5 (SNF2 related chromatin remodeling ATPase 5): Smarca5<tm1Ais>/Smarca5<tm1Ais> PMID:14617767
- Cdx2 (caudal type homeobox 2): Cdx2<tm1Fbe>/Cdx2<tm1Fbe> PMID:15788452
- Cdh1 (cadherin 1): Cdh1<tm2.1Mpst>/Cdh1<tm2.1Mpst> PMID:22479204
- Smarcb1 (SWI/SNF related BAF chromatin remodeling complex subunit B1): Smarcb1<tm1Mya>/Smarcb1<tm1Mya> PMID:11263494
